Structure: SPso3R
Species: Caenorhabditis elegans
Database: WormBase anatomy annotations
Description: Socket of male copulatory spicule
Identifier: WBbt:0004952
Parent terms: is a SPsoR

Genes expressed here (1):
- dbl-1 (Protein dbl-1): WBPaper00003401
